Organism: Bos taurus
Source: Gene Ontology annotations
Aspect: biological process
Evidence codes: IBA biological aspect of ancestor; IEA electronic annotation; ISS sequence or structural similarity

Genes annotated directly (4):
- ROMO1 (reactive oxygen species modulator 1): involved in, IBA; IEA
- TIMM10: involved in, IBA; IEA
- TIMM22: involved in, IEA; ISS; IBA
- TIMM29: involved in, IBA; IEA

Genes annotated directly: involved in, IEA (4):
TIMM10B, TIMM13, TIMM8A, TIMM9

GO term: protein insertion into mitochondrial inner membrane
The processes mediating the insertion of proteins into the mitochondrial inner membrane. Mitochondrial inner membrane proteins can get inserted from the cytosol, by crossing the outer membrane and being guided by an inner membrane translocase complex into their final destination in the inner membrane. Some proteins present in the intermembrane space can get inserted into the inner mitochondrial membrane. Finally, some proteins are inserted into the inner membrane from the matrix side of the membrane.
Identifier: GO:0045039
Synonyms: mitochondrial inner membrane protein import; protein import into mitochondrial inner membrane; protein transport into mitochondrial inner membrane
Parent terms: is a inner mitochondrial membrane organization; is a mitochondrial protein import pathway
